Secondary malignant neoplasm of skin
Homo sapiens, DisGeNET, all sources

UMLS: C0153687
Class: Neoplastic Process

Score below 0.1, mostly text-mined (37):
BRAF, ERBB2, HLA-G, KRAS, NRAS, TYRP1, CFB, CSF2, CSPG4, ESR1, IL2, IL9, KIT, LAMC2, RPSA, PIK3CA, MAPK1, PSMD7, TGFB1, TGFB2, TGFB3, TGFBR2, TYR, TP63, CLDN2,
ARHGEF2, RABEPK, LANCL1, YAP1, EBNA1BP2, SMUG1, FOXP3, LARP6, ARMH1, PICSAR, MIR146A, H3P28
